Transcription factor: POU2F3 (POU class 2 homeobox 3)
Species: Homo sapiens
Database: ChEA3 tissue library, cervix
Content: genes co-expressed with the factor in samples of this tissue

Co-expressed genes (300):
CELF5, ZNF66, SERAC1, GRIA4, SLC25A48, CTD-2062F14.2, RPS3AP46, SPATA4, OPRK1, UBTFL11, AC091493.1, RPS2P45, DCLRE1C, USF1, ADRB1, GPR35, AC083899.1, TBR1, IL1RAPL1, LRRC4C, DOK2, AC008686.1, MYO3B, PAX5, GCM1,
RP11-325O24.5, LLNLF-187D8.1, CDKL1, CD3G, MIR9-1HG, SLC26A4, ELAVL3, AFMID, PPIL6, ANKRD13D, ABC7-42418200C9.1, LRRC37A, RP11-1021N1.1, EMCN, CACNA1E, AC074141.3, CT45A8, CTC1, SYCP3, MYADML, KCNMB4, GNPTAB, FAM76A, CT45A9, RP11-638L3.4,
AMER3, DNAJB5P1, RNF5P1, OR2A2, HMGN1P16, ZNF683, RP11-788M5.3, HABP2, ATP5MC2P4, NIFKP4, KRT18P36, ENPP1, BCLAF1P2, FOXB1, RP11-350G24.2, RPSAP6, RP1-203P18.1, GAPDHP68, HMGN1P14, FOXJ1, CBX3P9, PSG2, ZNF333, TRIM67, ADAMTS18,
RP11-475E11.9, PDILT, BTBD7P1, SHROOM1, HMGB3P24, MS4A10, HTATSF1P1, RP5-928E24.4, RIPPLY3, RP11-820K3.2, MEMO1, PPIAL4G, LRRC19, IRX2, FAM110D, ZSWIM1, ZNF385D, SIX3, PPARA, RP1-34L19.1, LMO3, MTX1LP, RND2, GPM6B, GNRHR2P1,
FAM124A, BAG4, DPP6, F8A2, HNF1B, TCEANC, CACNA1A, PAK5, KLK2, RP11-345J4.3, NOVA1, AC005086.2, MIGA1, GLRA1, CTD-2521M24.13, RPL7AP66, ITGAD, FBXL17, RAB12, GLDN, TPI1P1, ARHGAP44, ASPRV1, GPLD1, RP11-266L9.1,
CALHM1, USP27X, LYPD4, BROX, ICA1L, FAM234B, GNG3, U2AF1L4, GBP1P1, ASGR1, ADAM5, SCUBE1, PDE11A, RP4-569D19.5, RHD, RP11-154D6.2, CPEB1, ZNF284, RP5-994D16.11, GDF5, KLHL30, ZNF483, ANKS4B, CFAP157, EMX2,
SFI1, CCNDBP1, KLHDC1, ZNF792, ITPRIPL1, ABC13-48559800H2.1, SRGAP2B, ZNF286B, RP11-362F19.2, NUDT4B, NUDT4P2, KB-1980E6.2, AC004386.4, MED15P9, RND1, ZNF578, AC006509.7, MAST3, PPM1N, IPO8P1, FKBP9P1, ZC2HC1C, CNDP1, ADCY9, RP11-29H23.5,
SHANK1, C9orf78, RP11-483G21.3, RP11-628J14.1, AC002310.17, TRIM72, CNR2, PCNX2, SYCE1L, DAW1, MDGA2, MS4A4E, CTD-2165H16.3, SLC60A2P1, CACNA1D, RP11-451G4.2, CDH7, PIGX, NOVA2, KCNT1, CELF4, KLK7, ATP8A2, EFR3B, SLC22A2,
CT55, SLC4A1, SHOX, CCL26, NKX3-1, PMF1-BGLAP, LIN52, FGF8, ALG14, NEUROD1, ZBTB20, RP11-717K11.2, STK31, AC013470.6, TIPE1, MIXL1, SARDH, MOGAT3, GDPGP1, CEBPZOS, RIMKLBP1, SLC25A42, KBTBD7, RP11-288C17.1, SLITRK1,
SLC15A1, MSX1, FOXP2, IBA57, SPMIP5, CTD-3105H18.18, MUC17, ZNF688, CCNC, ERBB3, AC000367.1, ZNF75A, RP11-24B13.2, DAPL1, BTN3A2, METTL16, PRR15L, ZNF570, DPF3, WBP2NL, MMACHC, SULT1A1, RP11-349N19.2, KXD1, COMP,
SLC36A3, KLLN, RAB2B, FAM27E3, GPATCH2, FAM178B, POPDC2, STAG2, SCRG1, SLC35G5, DNAH2, EIF4BP7, PARD6B, CDH4, ODAD3, TSPOAP1, CD180, CNGB1, ZNF285, CNKSR2, ZSCAN4, RSRC1, TTC39C, AGBL2, AICDA,
VAMP2, RBFOX3, ZNF514, RP11-484L7.1, SLC41A2, TFAP4, KLHL34, ZNF610, PRCP, IL12RB1, RP11-354K4.1, TPSB2, BCL10, C16orf54, ARIH1, GFAP, GSDMA, NEK5, FAM149A, CH507-9B2.1, CDC42SE1, NTNG2, KLHL33, TNNC1, RBM43
